Transcription factor: ZNF101 (zinc finger protein 101)
Species: Homo sapiens
Database: ChEA3, Enrichr query co-occurrence library
Content: the 300 genes that most often appear with the factor in gene lists submitted for enrichment analysis

Co-occurring genes (293):
EGR1, NCOA3, BHLHE40, PIM2, MRTFA, IRF1, IL7R, CXCR4, TNFAIP3, AURKB, CCL5, DUSP2, PDPK1, ZFP36L2, MYC, ZNF107, ETS1, LCK, HOOK2, FANCA, CHEK2, CXCL10, PMAIP1, BIRC3, RIPOR2,
ZNF267, FEM1C, ZNF708, ISG20, LRIG1, STK17B, ABCB1, TNFAIP8, BCL2L11, POLR1G, POLR1B, SOD2, GBP2, PKN1, CCR7, FOS, PLPPR3, ARID5B, NFKBIA, HERC5, SGK1, SLFN5, FYB1, NELL2, LONP1,
PAG1, CD69, SMIM29, HHAT, RNF138, RHOH, CTDSP2, DDIT4, NIBAN1, MICB, PDE7A, KBTBD8, CD27, CELSR1, IFIT3, NFE2L3, SOCS3, DDR2, ADM, IL10RA, DUSP6, CD83, SELL, TRAF3, PPM1K,
HOOK3, CTSS, IL32, HECA, LEF1, MELTF, ABLIM1, ZNF121, SGK3, ATF3, RUNX3, CD3D, MX1, TGIF1, APOBEC3G, SAMHD1, GBP1, FKBP5, GIMAP2, EFNA2, RGS2, HOOK1, RNF125, GADD45B, IRS2,
IKZF3, APOL6, ITM2C, BTG2, RGS18, STAT4, PXDN, IFITM1, BCL11A, PLAAT4, BTG1, TAGAP, STAT1, ZFP36, BST2, BCL11B, DUSP5, RESF1, LYN, IRF8, GNPDA1, MGAT4A, TXNIP, IFI16, GDF15,
RASGRP1, THBS1, ZNF431, IFI6, PTP4A3, GPR183, KLF4, SINHCAF, SRGN, LTB, SERPINB8, TENT5C, GMIP, RNF213, BACH2, TNFSF13B, PRDM1, HSH2D, EPRS1, CPA4, CDC6, KLF6, CXCL8, NABP1, NR4A2,
IRF7, DPYSL2, TCF7, SOCS1, NR3C1, GZMB, ZBP1, FCMR, MCOLN2, ACAP1, SAMD4A, THEMIS2, ARL4C, TRAF3IP3, PIGU, GBP5, SLC2A3, CD8A, CYLD, CD52, SAMD9, BTN3A2, RASGRP2, CD48, GBP4,
RORA, B3GNT2, FNBP1, STOM, CYTIP, COTL1, SRCAP, MX2, C3, MAP3K8, TRIM22, JUNB, ARHGAP15, PTPN22, IFI44, GLCCI1, TRAT1, ZNF92, CENPF, CHD6, ZC3HAV1, BLM, MT2A, FYN, CYFIP2,
RAB11FIP1, CKS2, CFLAR, ITGA4, PPP1R16B, OASL, ARHGAP45, IKZF1, SEC14L2, IFIH1, MELK, MRPS12, TSC22D3, CST7, IFNAR2, CD247, RIGI, LGALS13, HELB, ID2, CEBPD, TFRC, H2BC5, SEMA4D, FGFR1,
IFI30, P2RX5, ZNF33A, CARD8, IFI44L, TPM3, NLRC5, PLSCR1, EOMES, EPSTI1, SEC14L3, TCF7L2, STK17A, DNPEP, SYNE3, PTPRC, SOAT1, STRBP, NMI, CD2, SAMD9L, CORO1A, HMOX1, ITK, AGO2,
PTGER4, PSMB9, ICAM3, ARID5A, RCSD1, TNFSF10, LDLR, TC2N, GATD3, CD96, LMNB1, MT1X, BCL2, RAB8B, PRF1, PRKCH, IER3, CAMK4, CEMIP2, ZNF273, PRNP, PRKCSH, JUN, INSIG1, CNOT6L,
CTSC, IFITM2, CD3G, ARHGAP9, PLEK, IRF4, ARRDC3, LAMP3, PARP9, RBM38, CLEC2D, IL21R, TUBA4A, MXD1, IL12RB1, JADE2, MYH9, CREM
